# Greig cephalopolysyndactyly syndrome

Organism: Rattus norvegicus
Source: Rat Genome Database disease ontology annotations
Evidence codes: ISO sequence orthology; ISS sequence or structural similarity

An acrocephalosyndactylia that has material basis in mutation in the GLI3 gene which results in abnormal development located in limb, located in head, located in face.

Genes annotated directly (1):
- Gli3 (GLI family zinc finger 3): ISO from OMIM; ISO from CTD PMID:10441342; ISO from ClinVar PMID:10441342; 5 more

Identifier: DOID:14761
Synonyms: cephalopolysyndactyly syndrome; GCPS; Greig cephalopolysyndactyly (GCPS) syndrome; Greig syndrome; polysyndactyly with peculiar skull shape; polysyndactyly with peculiars skull shape
Parent terms: is a autosomal dominant disease; is a acrocephalosyndactylia; is a syndrome
